Organism: Homo sapiens
Source: Probes & Drugs

Targets (5):
- KMT2A (lysine methyltransferase 2A): biochemical pActivity 4.5
- MEN1 (menin 1): biochemical pActivity 4.5
- RORC (RAR related orphan receptor C): biochemical pActivity 5.45
- SKA: biochemical pActivity 5.07
- TGR: biochemical pActivity 4.3

Compound: PD230522
